GOBP_ELECTRON_TRANSPORT_CHAIN
Mus musculus, MSigDB 2026.2.Mm, GO biological process

electron transport chain

Exact source: GO:0022900

Members (107):
- Cox7a1 (cytochrome c oxidase subunit 7A1)
- Ndufv1 (NADH:ubiquinone oxidoreductase core subunit V1)
- Bdnf (brain derived neurotrophic factor)
- Pink1 (PTEN induced putative kinase 1)
- Snca (synuclein, alpha)
- Ndufb8 (NADH:ubiquinone oxidoreductase subunit B8)
- Uqcrq (ubiquinol-cytochrome c reductase, complex III subunit VII)
- Vps54 (VPS54 GARP complex subunit)
- Cycs (cytochrome c, somatic)
- Sod2 (superoxide dismutase 2, mitochondrial)
- Coq9 (coenzyme Q9)
- Ndufs7 (NADH:ubiquinone oxidoreductase core subunit S7)
- Cox5b (cytochrome c oxidase subunit 5B)
- Cdk1 (cyclin dependent kinase 1)
- Ndufb9 (NADH:ubiquinone oxidoreductase subunit B9)
- Uqcrc2 (ubiquinol cytochrome c reductase core protein 2)
- Ndor1 (NADPH dependent diflavin oxidoreductase 1)
- Cox6a2 (cytochrome c oxidase subunit 6A2)
- Fmc1 (formation of mitochondrial complex V assembly factor 1)
- Enox2 (ecto-NOX disulfide-thiol exchanger 2)
- Mtch2 (mitochondrial carrier 2)
- Ndufa10 (NADH:ubiquinone oxidoreductase subunit A10)
- Ccnb1 (cyclin B1)
- Aifm1 (apoptosis-inducing factor, mitochondrion-associated 1)
- Uqcr10 (ubiquinol-cytochrome c reductase, complex III subunit X)
- Ndufs6 (NADH:ubiquinone oxidoreductase core subunit S6)
- Immp2l (IMP2 inner mitochondrial membrane peptidase-like (S. cerevisiae))
- Slc25a51 (solute carrier family 25, member 51)
- Coq7 (demethyl-Q 7)
- Cox7b (cytochrome c oxidase subunit 7B)
- Ndufv3 (NADH:ubiquinone oxidoreductase core subunit V3)
- Etfdh (electron transferring flavoprotein, dehydrogenase)
- Ndufs2 (NADH:ubiquinone oxidoreductase core subunit S2)
- Ndufs1 (NADH:ubiquinone oxidoreductase core subunit S1)
- Cox7a2l (cytochrome c oxidase subunit 7A2 like)
- Ndufv2 (NADH:ubiquinone oxidoreductase core subunit V2)
- Por (cytochrome p450 oxidoreductase)
- Uqcr11 (ubiquinol-cytochrome c reductase, complex III subunit XI)
- Sdhaf2 (succinate dehydrogenase complex assembly factor 2)
- mt-Co2 (cytochrome c oxidase II, mitochondrial)
- Wdr93 (WD repeat domain 93)
- Mir451b (microRNA 451b)
- Sdhd (succinate dehydrogenase complex, subunit D, integral membrane protein)
- Fdx1 (ferredoxin 1)
- Gba1 (glucosylceramidase beta 1)
- mt-Nd4 (NADH dehydrogenase 4, mitochondrial)
- Iscu (iron-sulfur cluster assembly enzyme)
- mt-Nd4l (NADH dehydrogenase 4L, mitochondrial)
- Mybbp1a (MYB binding protein (P160) 1a)
- mt-Nd6 (NADH dehydrogenase 6, mitochondrial)
- Cox5a (cytochrome c oxidase subunit 5A)
- mt-Cytb (cytochrome b, mitochondrial)
- Sdhb (succinate dehydrogenase complex, subunit B, iron sulfur (Ip))
- Ndufb2 (NADH:ubiquinone oxidoreductase subunit B2)
- Ndufs8 (NADH:ubiquinone oxidoreductase core subunit S8)
- Pm20d1 (peptidase M20 domain containing 1)
- Cox4i2 (cytochrome c oxidase subunit 4I2)
- Uqcrb (ubiquinol-cytochrome c reductase binding protein)
- Uqcrfs1 (ubiquinol-cytochrome c reductase, Rieske iron-sulfur polypeptide 1)
- Ndufa8 (NADH:ubiquinone oxidoreductase subunit A8)
- mt-Co1 (cytochrome c oxidase I, mitochondrial)
- Cox4i1 (cytochrome c oxidase subunit 4I1)
- Ndufc2 (NADH:ubiquinone oxidoreductase subunit C2)
- Cox6a1 (cytochrome c oxidase subunit 6A1)
- Dnajc15 (DnaJ heat shock protein family (Hsp40) member C15)
- Cox8a (cytochrome c oxidase subunit 8A)
- Ppargc1a (peroxisome proliferative activated receptor, gamma, coactivator 1 alpha)
- Mir451a (microRNA 451a)
- Ndufa7 (NADH:ubiquinone oxidoreductase subunit A7)
- Cox8c (cytochrome c oxidase subunit 8C)
- Cox7c (cytochrome c oxidase subunit 7C)
- Cox7a2 (cytochrome c oxidase subunit 7A2)
- Pum2 (pumilio RNA-binding family member 2)
- Ndufa12 (NADH:ubiquinone oxidoreductase subunit A12)
- Plec (plectin)
- Ndufa11 (NADH:ubiquinone oxidoreductase subunit A11)
- Uqcrh (ubiquinol-cytochrome c reductase hinge protein)
- Uqcrc1 (ubiquinol-cytochrome c reductase core protein 1)
- Fdx2 (ferredoxin 2)
- Ndufb6 (NADH:ubiquinone oxidoreductase subunit B6)
- Park7 (Parkinson disease (autosomal recessive, early onset) 7)
- Dld (dihydrolipoamide dehydrogenase)
- mt-Nd2 (NADH dehydrogenase 2, mitochondrial)
- Ndufa4l2
- Ndufs3 (NADH:ubiquinone oxidoreductase core subunit S3)
- Aifm2 (apoptosis-inducing factor, mitochondrion-associated 2)
- mt-Nd1 (NADH dehydrogenase 1, mitochondrial)
- Thap11 (THAP domain containing 11)
- Etfa (electron transferring flavoprotein, alpha polypeptide)
- Cox8b (cytochrome c oxidase subunit 8B)
- Dhrs2 (dehydrogenase/reductase member 2)
- Cox7b2 (cytochrome c oxidase subunit 7B2)
- Ndufb3 (NADH:ubiquinone oxidoreductase subunit B3)
- Cyct (cytochrome c, testis)
- Dguok (deoxyguanosine kinase)
- mt-Nd3 (NADH dehydrogenase 3, mitochondrial)
- Etfb (electron transferring flavoprotein, beta polypeptide)
- Sco2 (SCO2 cytochrome c oxidase assembly protein)
- Sdha (succinate dehydrogenase complex, subunit A, flavoprotein (Fp))
- mt-Nd5 (NADH dehydrogenase 5, mitochondrial)
- mt-Co3 (cytochrome c oxidase III, mitochondrial)
- Bid (BH3 interacting domain death agonist)
- Ndufs4 (NADH:ubiquinone oxidoreductase core subunit S4)
- Ndufa5 (NADH:ubiquinone oxidoreductase subunit A5)
- Uqcc3 (ubiquinol-cytochrome c reductase complex assembly factor 3)
- Cyc1 (cytochrome c-1)
- Sdhc (succinate dehydrogenase complex, subunit C, integral membrane protein)
